# intermediate periretromammillary nucleus

Organism: Mus musculus
Source: Enrichr library Allen Brain Atlas
Set type: genes expressed above or below the brain average in a brain structure
Resource: http://www.brain-map.org/

Up-regulated or higher (301):
Gps1, Polr1d, Gspt2, Aadat, Ubr4, Pmch, Vps52, ZNF764, Ankrd6, Chrm5, Nktr, Myh7, Parp8, Aida, Mast1, Cdh22, Rpl3l, Pla2g4c, Igf2, Traf3ip2, Rps27l, Cd180, Carmil3, Col16a1, Pla2r1,
Slc16a10, Oc90, Noto, Alppl2, Bdnf, Rfwd3, Slc6a11, Scamp4, Angpt1, Plxdc2, Col6a6, Ifit1, Ryr3, Hspa13, Bag2, Gabrq, Thsd1, Meox1, Gpr171, Srms, Sox11, Ntsr1, D2hgdh, Zdbf2, Il6ra,
Dennd2b, Chaf1b, Arhgap27, Bbs10, Lrch1, Kmt5b, Zfp639, Ints3, Pcsk1n, Aatf, Msrb2, Scg2, Clu, Cacna2d1, Galnt13, Sdc2, Teddm1a, Eml6, Tbrg4, Pcdhgc4, Plaat1, Rnf128, Zcchc12, Tdrd7, Fscn2,
Mthfd2l, Tmem183a, Dpep2, Ap2m1, Lrit2, C2ORF49, Bsx, Ptp4a3, Itih3, F3, Trappc5, Sgsm1, F8, Rnf41, Prmt2, Pla2g12a, Calcr, Nup210, Actl7b, C2, Clcc1, Apex2, Hdac11, Erbb4, Usp29,
Pyy, Fcer1g, Sgcz, Dcn, Cish, Hes7, Gnb2, Masp2, Slc18a2, Mylk, Dph2, Lepr, Ebf3, Ifit2, Noxo1, C16ORF52, Pdilt, Smpd2, Hoxb6, Adamts2, Donson, Dpysl5, Ncam1, Nmral1, Ankrd23,
Abca6, KIAA1024L, Ece2, Hif1a, Dok2, Rpl37a, Ppp1r14c, Adcyap1, Wif1, Peg3, Smtnl2, Atp13a5, Zfp462, Ctxn2, Ghrhr, Chst7, Sema4g, Calcrl, C17ORF98, Afm, Cd81, Arl10, Clstn2, Otp, Tex22,
Rnf135, Tmprss11a, Tgds, Mogat2, Anks6, C1ORF106, Ikzf4, Tgfbr1, Crhbp, Slc12a4, Tmem184b, Fgfr3, Slamf1, Cdk20, Dner, Nrp1, Hpx, Hdc, Arhgap6, Krt84, Foxa1, Nlrc4, Rbl1, Gpx3, Gpld1,
Gabrp, Ints8, Vps37c, Tmem209, Dnajc17, Gemin4, Agbl2, Slc9a6, Scn7a, Prss50, Cldn7, Cby3, Gzmk, Usp9x, Adm, Rprm, Ipo9, F2r, AW554918, Ddx55, Parvg, Fhl1, Krabd3, Tmem204, Gask1a,
Kremen2, Pkp3, Rpl37, Acrv1, Slc5a9, Aldh4a1, Cspp1, Cnn2, Tspan3, Gpr83, C1ORF146, Cdk18, Prpsap2, Pcdh17, Cd44, Myoz1, Zfp57, C3ORF14, Il17f, Cnr2, Pglyrp1, Frat1, Mtx2, Nrsn1, Brca1,
Fam193a, Tmem145, Dgka, Rimklb, Fbp2, Ccl24, Rhoc, Fignl1, Col19a1, Ppm1n, Col11a1, Grin3a, Erp29, Rcn1, Magel2, Fah, Nrp2, Mynn, Asb4, Col4a1, Plagl1, Ccdc82, Get1, Epm2aip1, Yju2,
Sema4a, RSPH3, Ndrg2, Podxl2, Pitx2, Gpc3, Nxph4, Dnajc16, Cartpt, Fam161b, Pfdn5, Frmpd2, Tacr3, G6pc1, Ntm, Nhlh2, Grm2, Fkbp6, Fzd9, Zmym3, Mcm3, Wdr6, Nup155, Tm4sf20, Erg,
Slc5a12, Mrgpre, Ace, Tmem89, Ptprcap, Ido1, Crebzf, C17ORF80, Crtc3, Reg3g, Fgf4, Ttc4, Fbxo10, Pam, Foxb1, Kpna7, Cdhr2, Abhd8, Fgf15, Spaca7, Cd86, Nova1, Grtp1, Tm9sf4, Galns,
B4galt4

Down-regulated or lower (300):
A2ml1, Abhd6, Abo, Acox3, Acsm5, Aloxe3, Amtn, Anapc11, Angptl6, Ankrd7, Ano7, Arl13a, Arl6ip4, Arpc2, Asb11, Asprv1, Atg14, Bag5, Bcl2l15, Bfsp1, C10ORF107, C16ORF46, C18ORF8, C1ORF116, C1qtnf5,
C2ORF70, C4ORF22, C6ORF120, C8a, C9ORF114, Calhm6, Caln1, Ccdc110, Ccdc33, Ccdc87, Ccdc93, Cd209b, Cd40lg, Cd70, Cdc42se1, Cdk5, Cdk6, Cep76, Cfap53, Cfap70, Ckmt2, Clcnka, Csgalnact1, Cyp2u1, CYP4A11,
Dcp2, Dcun1d3, Ddx28, Ddx46, Dek, Dhrs7b, Diaph1, Dimt1, Dio3, Dmxl1, Dnaaf10, Dnajc28, Dph1, Dpm1, Dpp7, Ehd1, Eid2, Eif1ax, Epn3, Exoc2, Fam3b, Fam47c, Fam78a, Fbxl15, Fbxl18,
Fbxw7, Fcrl1, Fem1c, Fktn, Foxi2, Foxi3, Foxk1, Ganc, Gcsh, Gdnf, Gemin8, Glcci1, Gorab, Gpbar1, Gpr135, Gpr160, Gstk1, Gtsf1l, H1f2, H2bc7, Hal, Haus3, Hdx, Hectd3, HIST2H2BF,
Hoxd3, Hpgds, Hps6, Hs3st3a1, Hsh2d, Hydin, Ier5l, Ift122, Ift20, Il13, Il1rapl2, Isg20l2, Itga8, Jph1, Kcnab1, Rbp2, KIAA0196, KIAA0586, KIAA1324L, Kif20a, Kif9, Sco1, Klf12, Klhdc1, Klhl6,
Klk8, Klrg1, Krt15, Krt4, Krt75, Lbr, Lmnb1, Lmtk2, Lrrn4, Lrguk, Lrriq3, Lrrtm2, Ltb, Ly86, Lysmd1, Lzts1, Med9, Meis2, Mia2, Mkrn2, Mllt10, Mob3c, Mrpl46, Mrpl53, Mrpl55,
Mrrf, Ms4a1, Msc, Myf5, Mylpf, Myo1f, Ncapd3, Ndufb6, Neb, Nit1, Nox3, Nploc4, Npm2, Npm3, Tec, Nsmce3, Olfm4, Or4k5, Ormdl2, Otud4, P4ha3, Pabpc1l, Pacsin3, Parp16, Pcdhb6,
Pdcd5, Pgp, Pgpep1, Phospho1, Plaa, Plekha4, Plekhg4, Plekho1, Pnpla5, Pofut1, Poldip2, Polh, Poli, Polr1e, Polrmt, Pon2, Pou1f1, Ppp3cc, Prkd1, Prkd2, Pros1, Prr11, Prss46, Psmd9, Ptcd3, Rab33b,
Rab4b, Rad51c, Rb1cc1, Dsc1, Recql, Ribc1, Rnaseh2b, Rnf181, Rpf1, Rpia, Rrp9, Sack1a, Saxo6, Scamp2, Sec13, Sec14l4, Sele, Sgsh, SIGLEC8, Skp2, Slc17a7, Slc25a37, Slc25a47, Slc30a3, Slc36a3,
Slc37a4, Slc38a9, Rft1, Slc6a8, Slc75a1, Snip1, Sorbs1, Spa17, Spice1, Srl, Stard3, Stk10, Supt7l, Svopl, Tab1, TAS2R4, Tbx20, Tbxa2r, Tdg, Tdp2, Tesc, Tfap4, Tfeb, Thoc2, Tmem129,
Tmem134, Tmem151b, Tmem167, Tmem170, Tmem220, Tmem60, Tmem63b, Tnnt2, Togaram1, Tppp2, Trim38, Trim65, Trim72, Triobp, Trpa1, Tsen15, Tsen54, Ttc39b, Ttll4, Twf1, Txnl4a, Tyw1, Ube2w, Unc13d, Unc45a,
Uros, Usp44, Vamp5, Vgll3, Wasf2, Wdr38, Wdr44, Wdr62, Wdr76, Wdr89, Wnk4, Ybx2, Yrdc, Zar1, Zbtb35, Zbtb8a, Zdhhc11, Zfp128, Zfp474, Zfp775, Zfp800, ZNF688, ZNF707, Zranb3
